Organism: Homo sapiens
Source: CellMarker 2.0
Tissue: Pancreas
Condition: Pancreatic Cancer

Marker genes (1):
- PTPRC (protein tyrosine phosphatase receptor type C): reported as CD45; experiment (PMID 31155233)

Cell type: White blood cell, Pancreas, Pancreatic Cancer
Cell Ontology: CL:0000738
Papers: Stromal Microenvironment Shapes the Intratumoral Architecture of Pancreatic Cancer. Cell 2019 (PMID 31155233)
